# Dmel\CG6683 (uncharacterized protein)

Organism: Drosophila melanogaster
Source: TFLink, small- and large-scale evidence

Targets (7):
- sp3 (spermathreecae)
- CG14965 (uncharacterized protein)
- l(2)not2
- Regnase-1 (Regnase 1)
- ORF1
- Alg3 (ALG3, alpha-1,3- mannosyltransferase)
- Hsp83 (Heat shock protein 83)
